Phenotype: protein/peptide modification: decreased (trisodium vanadate)
Species: Saccharomyces cerevisiae S288C
Database: Saccharomyces Genome Database phenotype annotations
Parent terms: is a protein/peptide modification: decreased

Genes whose perturbation gives this phenotype (2):
- MID2 (Mid2p): null, classical genetics, decrease in the vanadate-induced phosphorylation of Slt2p (Mpk1p) at T190/Y192 PMID:10625705
- RHO1 (Rho family GTPase RHO1): conditional, classical genetics, decrease in the vanadate-induced phosphorylation of Slt2p (Mpk1p) at T190/Y192; similar results obta PMID:10625705
